Transcription factor: CEBPA (CCAAT enhancer binding protein alpha)
Species: Homo sapiens
Database: ChEA3, ARCHS4 co-expression library
Content: the 300 genes whose expression follows the factor's most closely across public RNA-seq samples

Co-expressed genes (300):
DGAT2, CIDEC, GPD1, PNPLA2, AGPAT2, AOC3, TRARG1, PLIN1, RETSAT, LIPE, AQP7, GPAM, THRSP, SEMA3G, LEP, ALDH2, ADIPOQ, LPL, PLIN4, MAN2B1, ADH1B, ACACB, CIDEA, GPIHBP1, RXRA,
FCGRT, FABP4, ACSL1, ZBTB7B, FZD4, CES1, PYGL, KIAA0930, GYG2, PC, TMEM37, CHRDL1, LGALS9, EPHX1, PRKCD, ACSS2, CAT, ANGPTL8, GSN, SELENOP, CD36, SLC38A10, MGLL, ADIRF, EMILIN2,
GRN, GRK2, ITGB2, PCOLCE2, CFD, APOC1, ECM2, BOK, CYBA, MGAT1, PLEKHO2, PARVG, GRAMD4, NPR1, ACADS, CTSZ, NR1H3, NRROS, ARAP1, CREG1, SPI1, RBP4, CYP27A1, ACADVL, RPS6KA1,
NUCB1, RAB44, APOC4-APOC2, ASGR2, KCNIP2, UNC93B1, CD300LG, ALDH4A1, TST, ECHDC3, PPARG, PLCB2, PALMD, TMT1A, DEFB132, WDR81, TNS1, GPX4, MYO15B, BTNL9, MAP3K11, TCIRG1, CTDSP1, GOLGA8N, SGK2,
FES, SH3BP1, FURIN, ITIH5, FUT4, LGALS12, TBC1D2B, ARHGAP4, SLC66A2, F2, PLXND1, FAH, CLCN7, TTC7A, H6PD, CD68, G0S2, TMEM259, SYK, GAA, P4HB, GPX1, CARD9, ANXA11, C2,
KCNAB2, NCF4, PROC, MTARC1, MAOA, MRAP, SORBS1, ACOX1, GPT, APOE, SIRPA, CEBPB, CTSD, NADK, CSF1R, ACO1, PLAAT5, TNS2, ESRRA, MLXIPL, SLC7A10, PSAP, GJB1, STAT6, MYO9B,
AQP7P1, ABCD1, P2RY2, OGFR, AZU1, IL6R, SLC15A3, RAB5C, CCR1, SLC17A9, CITED4, TYROBP, LAMP1, CD302, STAB1, KLF13, CLEC3B, ACP5, VTN, GNAI2, RBP7, RPS6KA4, AP5B1, SLCO2B1, IFI30,
VEGFB, RAPGEF1, TNFRSF1A, CORO1B, ATP8B4, IL17RA, SEPHS2, LAIR1, SERPINF2, OSCAR, CAPG, TRPM2, PPP1R1A, HNMT, ITGAM, AIFM2, MEF2D, GNS, HK3, PCK1, PAH, GLYCTK, ACAA1, GRINA, LRP5,
PCK2, TYK2, IRX6, DNM2, PPP6R1, SLC19A3, ASAH1, PCYT2, EFHD2, PARP10, CYBB, KIAA2013, PFKFB3, DGAT1, FTL, OXER1, ZNF787, STBD1, IRF5, ARHGEF2, GLYAT, PPP1R12C, AP1B1, EML3, ARRB2,
RIN3, ITPK1, APH1A, GMIP, CYP4F12, HSPA12B, EGFL6, ITIH1, AMBP, FAM78A, BHMT2, C1RL, SLC22A7, GM2A, TNMD, ITGA7, IMPDH1, CD81, DENND3, C1QC, ABCG8, GNA15, ENGASE, C3, PTPN6,
AGXT, TIFAB, SUN2, ELF4, CTSS, HCK, EHBP1L1, SERPINA1, RAB7B, MST1, TYMP, RNF130, VASP, ZYX, NCKAP1L, ARG1, LIPA, GHR, REEP6, CTSB, HAL, PFKFB1, TNFSF13, PLBD1, IL13RA1,
TFE3, CACNA2D4, HNF4A, F7, GSDMD, CYTH4, SIK2, SLC25A10, DPT, MYO1C, NAPRT, ADIPOR2, BARX1, PRAM1, TLN1, SLC25A1, AHSG, DOK3, DOCK2, KLB, CAMK1, ANPEP, HSD17B11, HSPB6, SERPIND1
